# hypogonadotropic hypogonadism 2 with or without anosmia

Organism: Homo sapiens
Source: GenCC gene-disease validity submissions

Genes (1):
- FGFR1 (fibroblast growth factor receptor 1): definitive (autosomal dominant, Ambry Genetics); strong (autosomal dominant, Labcorp Genetics (formerly Invitae)) PMID:12627230; definitive (autosomal dominant, G2P) PMID:10690855 PMID:12627230; strong (autosomal dominant, PanelApp Australia) PMID:18034870

Identifier: MONDO:0007844
